GO term: spongiotrophoblast cell proliferation
Species: Mus musculus
Database: Gene Ontology annotations
Description: The multiplication or reproduction of spongiotrophoblast cells, resulting in the expansion of the population in the spongiotrophoblast layer.
Identifier: GO:0060720
Parent terms: is a cell proliferation involved in embryonic placenta development; part of spongiotrophoblast layer developmental growth
Aspect: biological process
Evidence codes: IMP mutant phenotype

Genes annotated directly (2):
- Igf2 (insulin-like growth factor 2): involved in, IMP PMID:22562201
- Tex19.1 (testis expressed gene 19.1): acts upstream of or within, IMP PMID:23364048
